# structural constituent of postsynaptic density

Organism: Homo sapiens
Source: SynGO expert annotations, shown on human orthologs

Genes annotated directly (13):
- CTNND2 (catenin delta 2): (Intact tissue, Cultured neurons, Over-expression, Antibody, Confocal, Western blot, Biochemical fractionation, IP + WB/MSMS) PMID 17687028
- DLG1 (discs large MAGUK scaffold protein 1): (Intact tissue, Genetic transformation, Over-expression, Antibody, Whole-cell patch clamp, Electrophysiology, Western blot) PMID 20133708
- DLG2 (discs large MAGUK scaffold protein 2): (Intact tissue, Cultured neurons, Genetic transformation, RNAi / shRNA, Over-expression, Antibody, Confocal, Whole-cell patch clamp, Field recordings, Electrophysiology, Western blot, Biochemical fractionation) PMID 17046693
- DLG3 (discs large MAGUK scaffold protein 3): (Cultured neurons, Over-expression, Antibody, Confocal, Fluorescence recovery after photobleaching) PMID 20357126
- DLG4 (discs large MAGUK scaffold protein 4): (Intact tissue, Cultured neurons, RNAi / shRNA, Antibody, Electron Microscopy, Confocal) PMID 21525273
- DLGAP1 (DLG associated protein 1): (Cultured neurons, Over-expression, Whole-cell patch clamp, Protein-protein interaction) PMID 22328512
- MAGI2 (membrane associated guanylate kinase, WW and PDZ domain containing 2): (Cultured neurons, RNAi / shRNA, Over-expression, Antibody, Confocal) PMID 22593065
- MPP2 (MAGUK p55 scaffold protein 2): (Intact tissue, Cultured neurons, Non-neuronal tissue, Cell-free system, Over-expression, Antibody, Confocal, Western blot, Biochemical fractionation, Y2H, Protein-protein interaction) PMID 27756895; (Intact tissue, Non-neuronal tissue, RNAi / shRNA, Over-expression, Antibody, Whole-cell patch clamp, Western blot, IP + WB/MSMS, Protein-protein interaction) PMID 26880549
- PPFIA2 (PPFI scaffold protein A2): (Cultured neurons, Over-expression, Antagonist / agonist, Confocal, IP + WB/MSMS) PMID 30021165
- SHANK1 (SH3 and multiple ankyrin repeat domains 1): (Intact tissue, Cultured neurons, Genetic transformation, Electron Microscopy, Confocal, Electrophysiology, Western blot, Biochemical fractionation) PMID 18272690
- SHANK2 (SH3 and multiple ankyrin repeat domains 2): (Intact tissue, Cultured neurons, RNAi / shRNA, Over-expression, Electron Microscopy, Confocal) PMID 21217644
- SHANK3 (SH3 and multiple ankyrin repeat domains 3): (Intact tissue, Genetic transformation, Confocal, Electrophysiology, Western blot) PMID 27161151; (Intact tissue, Cultured neurons, RNAi / shRNA, Over-expression, Electron Microscopy, Confocal) PMID 21217644; (Intact tissue, Antibody, Western blot, Y2H, Protein-protein interaction) PMID 10433269
- TANC2 (tetratricopeptide repeat, ankyrin repeat and coiled-coil containing 2): (Cultured neurons, Over-expression, Antagonist / agonist, Confocal, IP + WB/MSMS) PMID 30021165

Identifier: GO:0098919
Parent terms: under structural constituent of postsynapse
